GO term: negative regulation of filamentous growth of a population of unicellular organisms in response to chemical stimulus
Species: Candida tropicalis MYA-3404
Database: Gene Ontology annotations
Description: Any process that stops, prevents or reduces the frequency, rate or extent of filamentous growth of a population of unicellular organisms in response to chemical stimulus.
Identifier: GO:1900438
Synonyms: down regulation of filamentous growth of a population of unicellular organisms in response to chemical stimulus; down-regulation of filamentous growth of a population of unicellular organisms in response to chemical stimulus; downregulation of filamentous growth of a population of unicellular organisms in response to chemical stimulus
Parent terms: is a negative regulation of response to stimulus; is a negative regulation of filamentous growth of a population of unicellular organisms; is a regulation of filamentous growth of a population of unicellular organisms in response to chemical stimulus
Regulates: negatively regulates filamentous growth of a population of unicellular organisms in response to chemical stimulus
Aspect: biological process
Evidence codes: IEA electronic annotation

Genes annotated directly (3):
- TPK1 (cAMP-dependent protein kinase catalytic subunit TPK1): acts upstream of or within, IEA
- CTRG_04439 (uncharacterized protein): acts upstream of or within, IEA
- SCH9 (serine/threonine protein kinase): acts upstream of or within, IEA
